protein localization to microtubule
Homo sapiens, Gene Ontology annotations

A process in which a protein is transported to, or maintained at, a microtubule.

Identifier: GO:0035372
Synonyms: protein localisation to microtubule
Parent terms: is a protein localization to microtubule cytoskeleton
Child terms with annotated genes: protein localization to spindle microtubule (2); protein localization to microtubule end (3); protein localization to cytoplasmic microtubule (2)
Aspect: biological process
Evidence codes: IBA biological aspect of ancestor; IDA direct assay; IEA electronic annotation; IMP mutant phenotype; ISS sequence or structural similarity

Genes annotated directly (9):
- CHAMP1 (chromosome alignment maintaining phosphoprotein 1): involved in, IMP PMID:21063390; IBA
- CRIPT (CXXC repeat containing interactor of PDZ3 domain): involved in, ISS (has input DLG4); IEA
- DIAPH1 (diaphanous related formin 1): involved in, IMP (has input PKD2) PMID:15123714
- KIF20B (kinesin family member 20B): involved in, ISS; IEA
- MAPRE1 (microtubule associated protein RP/EB family member 1): involved in, IDA PMID:19632184; IDA (has input KIF18B) PMID:21820309; IBA
- MAPRE2 (microtubule associated protein RP/EB family member 2): involved in, IBA
- MAPRE3 (microtubule associated protein RP/EB family member 3): involved in, IBA
- MID1 (midline 1): involved in, IMP (has input IGBP1) PMID:11806752; IEA
- MID2 (midline 2): involved in, IMP (has input IGBP1) PMID:11806752; IBA; IEA

Further genes annotated to more specific terms (4):
- ABL1 (ABL proto-oncogene 1, non-receptor tyrosine kinase)
- GAS2L1 (growth arrest specific 2 like 1)
- GAS2L2 (growth arrest specific 2 like 2)
- HNRNPU (heterogeneous nuclear ribonucleoprotein U)
